# aggressive periodontitis

Organism: Mus musculus
Source: Alliance of Genome Resources disease annotations
Evidence codes: IEA electronic annotation; TAS traceable author statement

A periodontitis that is characterized by rapid attachment loss and bone destruction in the presence of little local factors such as dental plaque and dental calculus resulting in inflammation and a loss of periodontium.

Associated genes (17):
- Brinp3 (bone morphogenetic protein/retinoic acid inducible neural specific 3): marker via orthology, IEA based on BRINP3 (Hsa)
- Ccl12 (C-C motif chemokine ligand 12): implicated via orthology, IEA based on CCL2 (Hsa)
- Ccl2 (C-C motif chemokine ligand 2): implicated via orthology, IEA based on CCL2 (Hsa)
- Ccr2 (C-C motif chemokine receptor 2): implicated via orthology, IEA based on CCR2 (Hsa)
- Col1a1 (collagen, type I, alpha 1): implicated via orthology, IEA based on COL1A1 (Hsa)
- Crp (C-reactive protein, pentraxin-related): marker via orthology, IEA based on CRP (Hsa)
- Gstm1 (glutathione S-transferase, mu 1): implicated via orthology, IEA based on GSTM1 (Hsa)
- Gstm2 (glutathione S-transferase, mu 2): implicated via orthology, IEA based on GSTM1 (Hsa)
- Gstm3 (glutathione S-transferase, mu 3): implicated via orthology, IEA based on GSTM1 (Hsa)
- Gstm6 (glutathione S-transferase, mu 6): implicated via orthology, IEA based on GSTM1 (Hsa)
- Gstt1 (glutathione S-transferase, theta 1): implicated via orthology, IEA based on GSTT1 (Hsa)
- Il10 (interleukin 10): marker via orthology, IEA based on IL10 (Hsa)
- Il1r2 (interleukin 1 receptor, type II): marker via orthology, IEA based on IL1R2 (Hsa)
- Il2 (interleukin 2): marker via orthology, IEA based on IL2 (Hsa)
- Il6 (interleukin 6): implicated via orthology, IEA based on IL6 (Hsa)
- Postn (periostin, osteoblast specific factor): implicated, TAS (Postn<tm1Sjc>) PMID:16314533
- Ppia (peptidylprolyl isomerase A): marker via orthology, IEA based on PPIA (Hsa)

Further genes annotated to more specific terms (1):
Ctsc

Identifier: DOID:1474
Synonyms: circumpubertal periodontitis; early-onset periodontitis; JP; JPD; Juvenile Periodontitis; PPP
Parent terms: is a periodontitis
Child terms with annotated genes: aggressive periodontitis 1 (1)
